# median neuropathy

Organism: Rattus norvegicus
Source: Alliance of Genome Resources disease annotations
Evidence codes: IEP expression pattern

Disease involving the median nerve, from its origin at the BRACHIAL PLEXUS to its termination in the hand. Clinical features include weakness of wrist and finger flexion, forearm pronation, thenar abduction, and loss of sensation over the lateral palm, first three fingers, and radial half of the ring finger. Common sites of injury include the elbow, where the nerve passes through the two heads of the pronator teres muscle (pronator syndrome) and in the carpal tunnel (CARPAL TUNNEL SYNDROME).

Associated genes (9):
- Egfr (epidermal growth factor receptor): marker, IEP PMID:18845940
- Erbb2 (erb-b2 receptor tyrosine kinase 2): marker, IEP PMID:19296522
- Erbb3 (erb-b2 receptor tyrosine kinase 3): marker, IEP PMID:18845940; IEP PMID:19296522
- Erbb4 (erb-b2 receptor tyrosine kinase 4): marker, IEP PMID:19296522; IEP PMID:18845940
- Mt1a (metallothionein 1a): marker, IEP PMID:22253198
- Mt2 (metallothionein 2): marker, IEP PMID:22253198
- Mt3 (metallothionein 3): marker, IEP PMID:22253198
- Npy (neuropeptide Y): marker, IEP PMID:19456245
- Nrg1 (neuregulin 1): marker, IEP PMID:19296522

Further genes annotated to more specific terms (2):
Comp Ttr

Identifier: DOID:571
Synonyms: Distal Medial Neuropathies; Distal Medial Neuropathy; Median Nerve Disease; Median Nerve Diseases; Median Nerve Neuralgia; Median Nerve Neuralgias
Parent terms: is a mononeuritis of upper limb and mononeuritis multiplex
Child terms with annotated genes: carpal tunnel syndrome (2)
